Phenotype: adult posterior midgut epithelium
Species: Drosophila melanogaster
Database: FlyBase phenotype annotations (phenotypic class, or the anatomical structure affected)
Description: A columnar - cuboidal epithelial monolayer with a brush border consisting predominantly of large polyploid enterocytes tied together by smooth septate junctions. Scattered through this epithelium are clusters of diploid intestinal stem cells and occasional enteroendocrine cells.
Identifier: FBbt:00007036
Parent terms: is a cuboidal/columnar epithelium; part of adult midgut epithelium
Child terms with annotated genes: enterocyte of posterior adult midgut epithelium (7); enteroblast of posterior adult midgut epithelium (3); enteroendocrine cell of posterior adult midgut epithelium (2); intestinal stem cell of posterior adult midgut epithelium (15)

Genes whose perturbation gives this phenotype (30):
- mew (multiple edematous wings): mew<P13> (somatic clone) PMID:23410794; mew<M6> (somatic clone) PMID:23410794
- Atg101 (Autophagy-related 101): Atg101<6h> PMID:30760524
- Ilk (Integrin linked kinase): Ilk<1> (somatic clone) PMID:23410794
- GATAe (GATAe): GATAe<1> (somatic clone) PMID:26719127
- N (Notch): N<264-39> (somatic clone) PMID:35115400
- Usp12-46 (Ubiquitin-specific protease 12/46): Usp12-46<MI02353> (cell non-autonomous, somatic clone) PMID:37798281; Usp12-46<1> (cell non-autonomous, somatic clone) PMID:37798281
- CG6420 (uncharacterized protein): Wdr20<34> (cell non-autonomous, somatic clone) PMID:37798281; Wdr20<33> (cell non-autonomous, somatic clone) PMID:37798281
- CkIalpha (Casein kinase Ialpha): CkIα<8B12> (somatic clone) PMID:35437864
- Ret (Ret oncogene): Ret<KO> (somatic clone) PMID:28899900
- Phb1 (Prohibitin 1): Phb1<23> (somatic clone) PMID:35115400; Phb1<20> (somatic clone) PMID:35115400
- mys (myospheroid): mys<11> (somatic clone) PMID:23410794; mys<M2> (somatic clone) PMID:23410794
- cad (caudal): cad<UAS.cHa> PMID:18656526
- arr (arrow): arr<2> (cell non-autonomous, somatic clone) PMID:37798281
- Su(H) (Suppressor of Hairless): Su(H)<del47> (female limited, somatic clone) PMID:26887495
- Raf (Raf oncogene): Raf<11> (somatic clone) PMID:35115400
- dind (diamond): dind<Δ9> (somatic clone) PMID:35437864; dind<Δ9> (somatic clone) PMID:35115400; dind<Δ66> (somatic clone) PMID:35115400
- aux (auxilin): aux<F956X> (somatic clone) PMID:35427486
- Rel (Relish): Rel<UAS.Tag:polyHis> PMID:18656526
- scb (scab): scb<1> (somatic clone) PMID:23410794; scb<2> (somatic clone) PMID:23410794
- rhea (rhea): rhea<2> (somatic clone) PMID:23410794; rhea<1> (somatic clone) PMID:23410794
- Delta (delta): Delta<RevF10> (somatic clone) PMID:26887495
- mir-bft (bereft): mir-bft<Δ263a> PMID:28017617; mir-bft<Δ263a> (somatic clone) PMID:28017617; mir-bft<Δ263a> (cell non-autonomous, somatic clone) PMID:28017617
- LanA (Laminin A): LanA<9-32> (somatic clone) PMID:23410794; LanA<12641> (somatic clone) PMID:23410794
- CG9062 (uncharacterized protein): Uaf1<4> (cell non-autonomous, somatic clone) PMID:37798281
- Nrg (Neuroglian): Nrg<l4> (somatic clone) PMID:33961791; Nrg<G0413> (somatic clone) PMID:33961791
- Sulf1 (Sulfated): Sulf1<KO.Cherry> PMID:27888216
- tkv (thickveins): tkv<4> (somatic clone) PMID:31628141; tkv<8> (somatic clone) PMID:31628141
- Atg16 (Autophagy-related 16): Atg16<d67> PMID:28982685; Atg16<d129> PMID:28982685; Atg16<MI00187> PMID:28982685
- ecd (ecdysoneless): ecd<1> (heat sensitive) PMID:33444449
- Phb2 (Prohibitin 2): Phb2<Δ> (somatic clone) PMID:35115400

Further genes annotated to more specific terms (11):
- Src42A (Src oncogene at 42A)
- rumi (rumi)
- PEK (pancreatic eIF-2alpha kinase)
- brm (brahma)
- Chsy (Chondroitin sulfate synthase)
- Pvr (PDGF- and VEGF-receptor related)
- upd3 (unpaired 3)
- Apc (APC-like)
- Atg9 (Autophagy-related 9)
- Sara (Smad anchor for receptor activation)
- Cat (Catalase)
